mitotic nuclear division
Homo sapiens, Harmonizome dataset GO Biological Process Annotations 2015

A cell cycle process comprising the steps by which the nucleus of a eukaryotic cell divides; the process involves condensation of chromosomal DNA into a highly compacted form. Canonically, mitosis produces two daughter nuclei whose chromosome complement is identical to that of the mother cell. (Gene Ontology, GO_0007067)

Link: http://amigo.geneontology.org/amigo/term/GO:0007067
Set type: biological process

Genes (232):
RUVBL1, TXNL4B, TERF1, NUP43, ITGB3BP, HAUS6, OIP5, HAUS2, SGO1, USP16, STAG2, NEK4, CENPF, TPR, CCNK, CEP164, YEATS4, ANAPC13, NSMCE2, CDC25A, CDK11A, KATNA1, DYNLT3, SNX18, MAD1L1,
CCNG2, E4F1, NEK2, NEK1, BIRC6, DIS3L2, MIS18BP1, MAPRE1, KIF2B, CCNG1, DYNLT1, HELLS, TPX2, NCAPG2, SKA1, CDK1, CENPN, MAPRE3, MAP2K1, USP9X, KLHL21, CCNA2, NSUN2, ANAPC16, EML4,
LATS1, RPS6, NEDD9, SIRT2, MIS12, BRSK2, CENPT, HAUS8, CDC16, TENT4B, ENSA, RCC2, KLHL9, HMGA2, DCTN1, PLK5, CEP63, USP37, NEK3, WEE2, BOD1L2, KLHL13, ANKLE2, CETN1, TNKS,
TTC28, ZWILCH, ANLN, JTB, NDC80, SMC3, INCENP, SEPTIN2, ANAPC5, ANAPC2, CDC25B, SACK1D, FBXL7, BUB1, PIMREG, SNX9, TADA3, CD2AP, ANAPC15, KNTC1, UBE2I, TUBB3, CENPV, STRA13, WASL,
ANAPC7, SPC25, ARHGEF2, SKA2, DCTN3, TIPIN, TRIOBP, NUMA1, OFD1, ABL1, ARL8A, CDK11B, CLASP2, CCNA1, CCNF, FBXW5, CETN3, LZTS2, CKAP5, RNF8, SKA3, LRRCC1, MISP, CIT, MAD2L2,
VCPIP1, KNL1, CENPW, LATS2, CDC26, ANAPC10, CDCA5, PPP5C, CETN2, GEM, NOLC1, TIMELESS, INTS13, PLK1, HAUS7, ARPP19, NEK6, SETDB2, NUDC, AURKA, ERCC6L, WAPL, KIF15, NUF2, NSL1,
KMT5A, SPC24, PAFAH1B1, DSN1, KIF20B, CLIP1, CLTC, VRK1, BUB1B, NEDD1, USP44, CDC25C, KLHL42, MPLKIP, REEP4, CDC6, NEK9, STAG1, ZNRD2, SMC5, CDK2, NUP37, FIGN, FZR1, FSD1,
KIF11, SEPTIN7, ANAPC4, HAUS3, CDK3, HAUS5, CCNB2, SUGT1, LMLN, RCC1, DCTN2, DYNC1LI1, ANAPC1, PPP1R12A, RECQL5, KIF2C, ANAPC11, MASTL, HAUS4, SNX33, DCLRE1A, RAN, CSNK1A1, RPS3, PBRM1,
BOD1, CHFR, HGF, RGS14, CENPC, RBBP8, CDCA3, ASPM, ACTR8, HAUS1, CDCA2, PTTG1, CDC23, ZC3HC1, MAPRE2, ZNF830, AKAP8, REEP3, CLTCL1, BORA, HEPACAM2, TXNL4A, MIS18A, WEE1, MCMBP,
CDC20, PPP2R2D, TTYH1, PKMYT1, PBK, RAD21, KIF22
